# Myeloproliferative Disorders

Organism: Homo sapiens
Source: miEAA, MNDR precursor

microRNAs (524):
hsa-mir-1233-2, hsa-mir-194-1, hsa-mir-301a, hsa-mir-378d-1, hsa-mir-1469, hsa-mir-1915, hsa-mir-1299, hsa-mir-1246, hsa-mir-591, hsa-mir-621, hsa-mir-367, hsa-mir-518c, hsa-mir-376c, hsa-mir-23b, hsa-mir-150, hsa-mir-518e, hsa-mir-365a, hsa-mir-134, hsa-mir-320d-2, hsa-mir-331, hsa-mir-320a, hsa-mir-516b-2, hsa-mir-519d, hsa-mir-489, hsa-mir-500a,
hsa-mir-149, hsa-mir-652, hsa-mir-499a, hsa-mir-1273c, hsa-mir-2355, hsa-mir-124-3, hsa-mir-378h, hsa-mir-190b, hsa-mir-378b, hsa-mir-15a, hsa-mir-148a, hsa-mir-516a-1, hsa-mir-544a, hsa-mir-1266, hsa-mir-519a-2, hsa-mir-147a, hsa-mir-610, hsa-mir-211, hsa-mir-548b, hsa-mir-550a-3, hsa-mir-942, hsa-mir-199a-2, hsa-mir-574, hsa-mir-1256, hsa-mir-483,
hsa-mir-539, hsa-mir-4306, hsa-mir-128-2, hsa-mir-548a-3, hsa-mir-138-2, hsa-mir-526a-2, hsa-mir-100, hsa-mir-657, hsa-mir-646, hsa-mir-181a-1, hsa-mir-181d, hsa-mir-193a, hsa-mir-369, hsa-mir-98, hsa-mir-885, hsa-mir-138-1, hsa-mir-518b, hsa-mir-593, hsa-mir-577, hsa-mir-3151, hsa-mir-361, hsa-mir-640, hsa-mir-196b, hsa-mir-337, hsa-mir-302f,
hsa-mir-1245a, hsa-mir-592, hsa-mir-106a, hsa-mir-101-1, hsa-mir-130a, hsa-mir-601, hsa-mir-502, hsa-mir-224, hsa-mir-1227, hsa-mir-362, hsa-mir-625, hsa-mir-1249, hsa-mir-24-1, hsa-mir-378c, hsa-mir-504, hsa-mir-200a, hsa-mir-30a, hsa-mir-484, hsa-mir-520h, hsa-mir-659, hsa-mir-373, hsa-mir-518a-1, hsa-mir-223, hsa-mir-95, hsa-mir-449c,
hsa-mir-222, hsa-mir-93, hsa-mir-608, hsa-mir-33b, hsa-mir-133a-2, hsa-mir-1286, hsa-mir-1305, hsa-mir-31, hsa-mir-711, hsa-mir-376b, hsa-mir-1323, hsa-mir-4257, hsa-mir-450b, hsa-mir-374a, hsa-mir-320b-1, hsa-mir-214, hsa-mir-3186, hsa-mir-194-2, hsa-mir-532, hsa-mir-208a, hsa-mir-101-2, hsa-let-7a-2, hsa-mir-1302-1, hsa-mir-605, hsa-mir-323a,
hsa-mir-564, hsa-mir-34c, hsa-mir-661, hsa-mir-548d-1, hsa-mir-125b-2, hsa-mir-1285-1, hsa-mir-92b, hsa-mir-663b, hsa-mir-205, hsa-mir-548a-2, hsa-mir-15b, hsa-mir-132, hsa-mir-708, hsa-mir-1302-8, hsa-mir-520b, hsa-mir-760, hsa-mir-520f, hsa-mir-520a, hsa-mir-637, hsa-mir-523, hsa-mir-7-3, hsa-mir-544b, hsa-mir-340, hsa-mir-1-2, hsa-mir-20b,
hsa-mir-127, hsa-mir-766, hsa-mir-1285-2, hsa-mir-124-1, hsa-mir-376a-1, hsa-mir-583, hsa-mir-1302-3, hsa-mir-874, hsa-mir-329-1, hsa-mir-675, hsa-mir-135a-2, hsa-mir-302d, hsa-mir-376a-2, hsa-mir-302a, hsa-mir-3940, hsa-let-7f-2, hsa-mir-521-1, hsa-mir-718, hsa-mir-1275, hsa-mir-450a-2, hsa-mir-196a-1, hsa-mir-199a-1, hsa-mir-487b, hsa-mir-522, hsa-mir-431,
hsa-mir-30d, hsa-mir-513c, hsa-mir-552, hsa-mir-22, hsa-mir-34b, hsa-mir-520e, hsa-mir-144, hsa-mir-514a-1, hsa-mir-548c, hsa-mir-614, hsa-mir-125b-1, hsa-mir-197, hsa-mir-744, hsa-mir-507, hsa-mir-133a-1, hsa-mir-212, hsa-mir-9-2, hsa-mir-650, hsa-mir-944, hsa-mir-323b, hsa-mir-151b, hsa-mir-513b, hsa-mir-203a, hsa-mir-602, hsa-mir-557,
hsa-mir-29b-2, hsa-mir-941-1, hsa-mir-2861, hsa-mir-129-2, hsa-mir-550a-2, hsa-mir-616, hsa-mir-300, hsa-mir-124-2, hsa-mir-339, hsa-mir-451a, hsa-mir-933, hsa-mir-424, hsa-mir-191, hsa-mir-346, hsa-mir-494, hsa-mir-515-2, hsa-mir-19a, hsa-mir-218-2, hsa-mir-521-2, hsa-mir-527, hsa-mir-423, hsa-mir-16-2, hsa-mir-335, hsa-mir-1224, hsa-mir-338,
hsa-mir-1909, hsa-mir-135a-1, hsa-mir-449a, hsa-mir-195, hsa-mir-30e, hsa-mir-454, hsa-mir-550b-1, hsa-mir-384, hsa-mir-1302-6, hsa-mir-24-2, hsa-mir-103b-2, hsa-mir-200c, hsa-mir-596, hsa-mir-26a-2, hsa-mir-520g, hsa-mir-499b, hsa-mir-151a, hsa-mir-130b, hsa-let-7e, hsa-mir-372, hsa-mir-509-1, hsa-mir-192, hsa-mir-320c-1, hsa-mir-128-1, hsa-mir-622,
hsa-mir-92a-1, hsa-mir-1229, hsa-mir-519a-1, hsa-mir-142, hsa-mir-140, hsa-mir-320e, hsa-mir-26b, hsa-mir-106b, hsa-mir-18b, hsa-mir-193b, hsa-mir-421, hsa-mir-181b-1, hsa-mir-26a-1, hsa-mir-1228, hsa-mir-148b, hsa-mir-451b, hsa-mir-9-3, hsa-mir-663a, hsa-mir-575, hsa-mir-135b, hsa-mir-1233-1, hsa-mir-29b-1, hsa-mir-21, hsa-mir-1827, hsa-mir-3179-3,
hsa-mir-615, hsa-mir-486-1, hsa-mir-520c, hsa-mir-632, hsa-mir-1184-1, hsa-mir-668, hsa-mir-518a-2, hsa-mir-660, hsa-mir-1245b, hsa-mir-23a, hsa-mir-505, hsa-mir-16-1, hsa-mir-519b, hsa-mir-1471, hsa-mir-302e, hsa-mir-630, hsa-mir-30c-2, hsa-mir-506, hsa-mir-448, hsa-mir-298, hsa-mir-325, hsa-mir-3130-1, hsa-mir-320d-1, hsa-mir-188, hsa-mir-1234,
hsa-mir-512-1, hsa-mir-938, hsa-mir-429, hsa-mir-519e, hsa-mir-92a-2, hsa-mir-517c, hsa-mir-3130-2, hsa-mir-33a, hsa-mir-378a, hsa-mir-410, hsa-mir-186, hsa-mir-296, hsa-mir-498, hsa-mir-3196, hsa-mir-658, hsa-mir-379, hsa-mir-9-1, hsa-mir-1302-4, hsa-mir-217, hsa-mir-548d-2, hsa-mir-1302-2, hsa-mir-153-2, hsa-mir-569, hsa-mir-320b-2, hsa-mir-1258,
hsa-mir-524, hsa-mir-765, hsa-mir-301b, hsa-mir-136, hsa-mir-1207, hsa-mir-873, hsa-mir-302c, hsa-mir-377, hsa-mir-550b-2, hsa-mir-758, hsa-mir-154, hsa-mir-329-2, hsa-mir-1322, hsa-mir-516a-2, hsa-mir-497, hsa-mir-153-1, hsa-mir-500b, hsa-mir-19b-2, hsa-mir-599, hsa-mir-3179-1, hsa-mir-595, hsa-mir-503, hsa-mir-425, hsa-mir-638, hsa-mir-99a,
hsa-mir-30b, hsa-mir-550a-1, hsa-mir-422a, hsa-let-7a-1, hsa-mir-501, hsa-mir-143, hsa-mir-139, hsa-mir-370, hsa-mir-29c, hsa-mir-584, hsa-mir-302b, hsa-mir-199b, hsa-mir-29a, hsa-mir-141, hsa-mir-190a, hsa-mir-509-3, hsa-mir-513a-2, hsa-mir-551a, hsa-mir-299, hsa-mir-518f, hsa-mir-542, hsa-mir-182, hsa-let-7f-1, hsa-mir-1260a, hsa-mir-495,
hsa-mir-206, hsa-mir-612, hsa-mir-2110, hsa-mir-1271, hsa-mir-633, hsa-mir-10b, hsa-mir-526b, hsa-mir-1302-7, hsa-mir-378i, hsa-mir-624, hsa-mir-375, hsa-mir-648, hsa-mir-152, hsa-mir-146b, hsa-mir-628, hsa-mir-1183, hsa-mir-1297, hsa-mir-330, hsa-mir-378f, hsa-mir-34a, hsa-mir-181b-2, hsa-mir-125a, hsa-mir-25, hsa-mir-378g, hsa-mir-378d-2,
hsa-mir-1231, hsa-mir-1296, hsa-mir-342, hsa-mir-32, hsa-mir-629, hsa-mir-512-2, hsa-mir-107, hsa-mir-516b-1, hsa-mir-363, hsa-mir-1202, hsa-mir-1290, hsa-mir-642a, hsa-mir-514a-2, hsa-mir-598, hsa-mir-493, hsa-mir-181a-2, hsa-mir-19b-1, hsa-mir-221, hsa-mir-492, hsa-mir-603, hsa-mir-208b, hsa-mir-485, hsa-mir-455, hsa-mir-510, hsa-mir-567,
hsa-mir-1301, hsa-mir-452, hsa-mir-210, hsa-mir-18a, hsa-mir-664a, hsa-mir-1181, hsa-mir-7-2, hsa-mir-146a, hsa-mir-590, hsa-mir-365b, hsa-mir-1293, hsa-mir-145, hsa-mir-297, hsa-mir-3163, hsa-let-7g, hsa-mir-383, hsa-mir-432, hsa-mir-215, hsa-mir-411, hsa-mir-103b-1, hsa-mir-561, hsa-mir-374b, hsa-mir-491, hsa-mir-328, hsa-mir-381,
hsa-mir-185, hsa-mir-96, hsa-mir-122, hsa-mir-409, hsa-mir-1179, hsa-mir-184, hsa-mir-642b, hsa-let-7a-3, hsa-mir-137, hsa-mir-27b, hsa-mir-941-3, hsa-mir-526a-1, hsa-let-7i, hsa-mir-103a-1, hsa-mir-218-1, hsa-mir-520d, hsa-mir-103a-2, hsa-mir-509-2, hsa-mir-3179-2, hsa-mir-216b, hsa-mir-1302-5, hsa-mir-30c-1, hsa-mir-324, hsa-mir-129-1, hsa-mir-508,
hsa-mir-490, hsa-mir-572, hsa-mir-513a-1, hsa-mir-571, hsa-mir-519c, hsa-mir-1303, hsa-mir-320c-2, hsa-mir-147b, hsa-mir-655, hsa-mir-514a-3, hsa-mir-382, hsa-mir-525, hsa-mir-450a-1, hsa-mir-200b, hsa-mir-3148, hsa-mir-922, hsa-mir-1972-1, hsa-mir-767, hsa-mir-378e, hsa-mir-202, hsa-mir-181c, hsa-mir-7-1, hsa-mir-617, hsa-mir-636, hsa-mir-105-2,
hsa-mir-371a, hsa-mir-216a, hsa-mir-671, hsa-mir-488, hsa-mir-28, hsa-mir-548a-1, hsa-mir-345, hsa-mir-105-1, hsa-mir-449b, hsa-mir-487a, hsa-mir-326, hsa-mir-941-4, hsa-mir-27a, hsa-mir-647, hsa-mir-570, hsa-mir-198, hsa-mir-1-1, hsa-mir-183, hsa-mir-515-1, hsa-mir-99b, hsa-mir-196a-2, hsa-mir-517a, hsa-mir-204, hsa-mir-187
